# regulation of follicle cell microvillus length

Organism: Drosophila melanogaster
Source: Gene Ontology annotations
Aspect: biological process
Evidence codes: IMP mutant phenotype

A process that modulates the length of a microvillus on a follicle cell.

Genes annotated directly (1):
- Cad99C (Cadherin 99C): involved in, IMP PMID:16260500

Identifier: GO:0032533
Parent terms: is a regulation of cell size; is a regulation of follicle cell microvillus organization; is a regulation of microvillus length
